# inward rectifying potassium channel (GO:0008282)

Organism: Mus musculus
Source: miEAA, GO Annotations indirect mature

microRNAs (28):
mmu-miR-1187, mmu-miR-1198-5p, mmu-miR-136-5p, mmu-miR-190a-5p, mmu-miR-194-5p, mmu-miR-1954, mmu-miR-290a-5p, mmu-miR-292a-5p, mmu-miR-297a-5p, mmu-miR-297b-5p, mmu-miR-297c-5p, mmu-miR-298-5p, mmu-miR-339-5p, mmu-miR-363-5p, mmu-miR-466a-5p, mmu-miR-466d-5p, mmu-miR-466e-5p, mmu-miR-466i-5p, mmu-miR-466k, mmu-miR-466l-5p, mmu-miR-466p-5p, mmu-miR-511-3p, mmu-miR-706, mmu-miR-709, mmu-miR-873a-5p,
mmu-miR-876-5p, mmu-miR-883a-3p, mmu-miR-883b-3p
